# PMC8600047-Table4.XLSX-miRNA Down cancer-Subcategory

Organism: Homo sapiens
Source: Enrichr library Rummagene signatures
Set type: gene sets mined from supplementary tables of open-access papers
Resource: https://rummagene.com/

Labelled down (159):
PHLPP2, HK1, PMAIP1, TEF, ZEB1, WNT1, NOTCH2, PTX3, OXR1, NF1, CPEB4, EMSY, CAPRIN2, ZNF729, ZNF99, FHIP1B, MED14, MOSPD1, DYNC1LI2, RPS8, PRDM1, E2F1, PTGFRN, NGRN, PHOX2B,
CNOT4, SORT1, RAN, BMPR2, KLF6, PTPN4, TBC1D9, CHMP2B, SLC35G3, EDNRA, HOXD11, RASSF8, MIGA2, RGS16, CPOX, RNMT, PNRC2, SLC35G5, NRDC, PTPDC1, SLC25A25, RSF1, CCNG1, CREB1, SSX2IP,
EFCAB14, NOTCH1, PDPK1, COPS2, KLHL24, ETS1, CCKBR, ZFAND6, ATG2B, EYA4, TSG101, CDX2, EPS15, NUFIP2, RP2, CCNA2, TOPBP1, EP300, ZNF597, FAM13A, TBC1D7, UHRF1, SLC19A2, MRPS14, ALCAM,
DRAM1, CIAO2A, FSD1L, STARD13, MRPS33, WASHC5, ADAM17, PDPK2P, ASAP1, QKI, MMP13, PDHX, ARSJ, BCL2L11, CDC50A, MAP3K3, SPIRE1, ZNF91, ARHGAP5, TNRC6B, NIN, LBR, PPARG, RLF, MAPK9,
RB1, BCL2, ID4, HMGA2, LONRF1, SRGN, SUV39H2, PTGR3, SIPA1L1, SHCBP1, GOLGA1, GNS, MAMLD1, PEBP1, DNMT1, SLC38A2, WASL, DDIT4, RLIM, SLC35G6, GOT1, PNKD, DUSP5, IL6, MGMT,
NRP1, MAP7, ZBTB4, DRC9, PRPF8, PTEN, LDLR, DDX27, CCNK, HFM1, SHC1, ATM, PRTG, DCBLD2, NMT2, NFU1, SLC35G4, ARRDC3, MAP3K8, ANKRD33B, HERC3, ACYP1, INO80D, ABCC1, BLOC1S2,
ZNF208, KMT2E, THOC3, MAFB, ZNF107, HEPHL1, CHCHD7, ATXN7, FBXO11

Study: PMC8600047
